myoblast differentiation
Macaca mulatta, Gene Ontology annotations

The process in which a relatively unspecialized cell acquires specialized features of a myoblast. A myoblast is a mononucleate cell type that, by fusion with other myoblasts, gives rise to the myotubes that eventually develop into striated muscle fibers.

Identifier: GO:0045445
Synonyms: myoblast cell differentiation
Parent terms: is a cell differentiation; part of muscle structure development
Child terms with annotated genes: myoblast fate commitment (2); myoblast development (1); cardiac muscle cell myoblast differentiation (9)
Aspect: biological process
Evidence codes: IEA electronic annotation

Genes annotated directly: involved in, IEA (8):
- DDX17 (DEAD-box helicase 17)
- HINFP (histone H4 transcription factor)
- IGF1 (insulin like growth factor 1)
- MAML1 (mastermind like transcriptional coactivator 1)
- MAPK12 (mitogen-activated protein kinase 12)
- PLEC (plectin)
- PLEKHM3 (pleckstrin homology domain containing M3)
- RB1 (RB transcriptional corepressor 1)

Further genes annotated to more specific terms (12):
EPAS1, GREM1, MEGF10, MYOCD, NOTCH1, NRG1, RBPJ, REST, SRF, TBX2, TBXT, TCF7L2
